Structure: transmedullary Y neuron vGlutTmYnew1
Species: Drosophila melanogaster
Database: Alliance of Genome Resources curated wild-type expression
Description: Transmedullary Y neuron that terminates in lobula layer 1 and in the four layers of the lobula plate. It displays arborizations in medulla layers M7-M10 (Jagadish et al., 2014, Raghu and Borst, 2011). It is a glutamatergic neuron (Raghu and Borst, 2011).
Identifier: FBbt:00110091
Synonyms: vGlutTmYnew1
Parent terms: is a transmedullary Y neuron; is a adult glutamatergic neuron

Genes expressed here (1):
- VGlut (Vesicular glutamate transporter): (adult stage, in situ reporter) PMID:21573163
